Organism: Saccharomyces cerevisiae
Source: YeastEnrichr library PPI Hubs BioGRID 2018
Set type: interaction partners of the named gene

Genes (51):
- YSC84 (Ysc84p)
- STD1 (Std1p)
- AIM46 (Aim46p)
- INP52 (phosphatidylinositol-3-/phosphoinositide 5-phosphatase INP52)
- RSC3 (Rsc3p)
- BEM3 (GTPase-activating protein BEM3)
- HSP104 (chaperone ATPase HSP104)
- MKK1 (mitogen-activated protein kinase kinase MKK1)
- APP1 (phosphatidate phosphatase APP1)
- LSB3 (Lsb3p)
- SUP35 (translation termination factor GTPase eRF3)
- RVS167 (amphiphysin)
- HXT7 (hexose transporter HXT7)
- PXA1 (ATP-binding cassette long-chain fatty acid transporter PXA1)
- SAC6 (fimbrin)
- ECM29 (Ecm29p)
- SPS1 (putative serine/threonine protein kinase SPS1)
- UBC9 (E2 SUMO-conjugating protein UBC9)
- BFR1 (Bfr1p)
- MTH1 (Mth1p)
- ARP2 (actin-related protein 2)
- SBP1 (Sbp1p)
- CHL1 (DNA helicase)
- RPN10 (proteasome regulatory particle base subunit RPN10)
- ARP3 (actin-related protein 3)
- NAB2 (mRNA-binding protein NAB2)
- TUP1 (chromatin-silencing transcriptional regulator TUP1)
- AIM21 (Aim21p)
- ARK1 (serine/threonine protein kinase ARK1)
- CHC1 (clathrin heavy chain)
- PRK1 (serine/threonine protein kinase PRK1)
- YCR099C (uncharacterized protein)
- PDR3 (drug-responsive transcription factor PDR3)
- SCP1 (Scp1p)
- TOM1 (E3 ubiquitin-protein ligase TOM1)
- HUA2 (Hua2p)
- HRR25 (serine/threonine protein kinase HRR25)
- HAL9 (Hal9p)
- SLA1 (cytoskeletal protein-binding protein SLA1)
- DHH1 (DExD/H-box ATP-dependent RNA helicase DHH1)
- HSL7 (protein arginine N-methyltransferase)
- RPO31 (DNA-directed RNA polymerase III core subunit RPO31)
- SAM50 (SAM complex subunit SAM50)
- SRO9 (Sro9p)
- SRV2 (adenylate cyclase-binding protein)
- LAS17 (actin-binding protein LAS17)
- ACT1 (actin)
- RPN11 (proteasome regulatory particle lid subunit RPN11)
- CLA4 (serine/threonine protein kinase CLA4)
- CDC28 (cyclin-dependent serine/threonine-protein kinase CDC28)
- MYO1 (myosin 1)

Gene set: ABP1
